GO term: cell-matrix adhesion mediator activity
Species: Rattus norvegicus
Database: Gene Ontology annotations
Description: The binding by a cell-adhesion protein on the cell surface to an extracellular matrix component, to mediate adhesion of the cell to the extracellular matrix.
Identifier: GO:0098634
Synonyms: cell-matrix adhesion molecule; protein binding involved in cell-matrix adhesion
Parent terms: is a cell adhesion mediator activity
Child terms with annotated genes: collagen binding involved in cell-matrix adhesion (5); integrin binding involved in cell-matrix adhesion (5)
Aspect: molecular function
Evidence codes: ISO sequence orthology

Genes annotated directly (2):
- Plaur (plasminogen activator, urokinase receptor): enables, ISO
- Vtn (vitronectin): enables, ISO

Further genes annotated to more specific terms (9):
Itga2 Itga10 Svep1 Itgb1 Itga11 Itga9 Madcam1 Itga1 Emilin1
